Disease: hyperuricemia-pulmonary hypertension-renal failure-alkalosis syndrome
Species: Homo sapiens
Database: GenCC gene-disease validity submissions
Identifier: MONDO:0013458

Genes (1):
- SARS2 (seryl-tRNA synthetase 2, mitochondrial): limited (autosomal recessive, Ambry Genetics); strong (autosomal recessive, Labcorp Genetics (formerly Invitae)) PMID:21255763 PMID:24034276; supportive (autosomal recessive, Orphanet) PMID:21255763; strong (autosomal recessive, PanelApp Australia) PMID:21255763 PMID:24034276; 2 more
